Organism: Homo sapiens
Source: Alliance of Genome Resources disease annotations
Evidence codes: IAGP association of genotype and phenotype; IEA electronic annotation

Associated genes (1):
- AP4S1 (adaptor related protein complex 4 subunit sigma 1): implicated via orthology, IEA based on ap4s1 (Dre) | implicated, IAGP

Disease: hereditary spastic paraplegia 52
A hereditary spastic paraplegia that has material basis in mutation in the AP4S1 gene on chromosome 14q12.
Identifier: DOID:0110804
Synonyms: autosomal recessive spastic paraplegia 52; Cerebral Palsy, Spastic Quadriplegic, 6; CPSQ6; SPG52
Parent terms: is a autosomal recessive disease; is a spastic quadriplegic cerebral palsy; is a hereditary spastic paraplegia
